D-336MG
Homo sapiens, Harmonizome dataset COSMIC Cell Line Gene CNV Profiles

Set type: cell line
Association: gene-cell line associations by copy number variation of gene across cell lines
Measurement: copy number variation by microarray

Low copy number (54):
NXF2, TMSB15A, TCP11X2, ZIC3, RNLS, ATAD1, CFL1P1, KLLN, PTEN, RAB40AL, NXF4, GPRASP3, ARMCX5, GPRASP2, ARMCX5-GPRASP2, GPRASP1, TCEAL8, TCEAL7, NXF3, TCEAL1, TCEAL3, TCEAL5, RAB40A, BEX2, BEX1,
BEX4, LINC00630, TCEAL9, BEX3, MIR4473, MLLT3, MIR4474, MIR491, SNORA30, FOCAD, HACD4, IFNB1, IFNW1, IFNA21, IFNA4, IFNA16, IFNA17, IFNA7, IFNA14, IFNA10, IFNA22P, IFNA5, KLHL9, IFNA6, IFNA13,
IFNA2, IFNA8, IFNA1, IFNE
